primordial vasculature
Danio rerio, Alliance of Genome Resources curated wild-type expression

Is a portion of tissue that will develop into vasculature.

Identifier: ZFA:0005076
Parent terms: is a portion of tissue; part of cardiovascular system
Child terms with annotated genes: vascular cord (35)
Aspect: zebrafish anatomy

Genes expressed here (14):
- adtrp1 (androgen dependent TFPI regulating protein 1): (Segmentation:14-19 somites, RNA in situ) PMID:30571485
- calcrla (calcitonin receptor like receptor a): (Segmentation:14-19 somites, RNA in situ) PMID:18326814
- cd248b (CD248 molecule, endosialin b): (Segmentation:14-19 somites, RNA in situ) PMID:31451113
- cdh5 (cadherin 5): (Segmentation:14-19 somites, RNA in situ) PMID:16251212
- cxcr4a (C-X-C motif chemokine receptor 4a): (Segmentation:20-25 somites, RNA in situ) PMID:19797767; (Segmentation:14-19 somites, RNA in situ) PMID:19797767
- ecscr (endothelial cell surface expressed chemotaxis and apoptosis regulator): (Segmentation:14-19 somites, RNA in situ) PMID:20086248
- fli1 (Fli-1 proto-oncogene, ETS transcription factor): (Segmentation:14-19 somites, RNA in situ) PMID:19565261
- gng2 (G protein subunit gamma 2): (Segmentation:20-25 somites, RNA in situ) PMID:16537812; (Segmentation:14-19 somites, RNA in situ) PMID:16537812
- hhex (hematopoietically expressed homeobox): (Segmentation:20-25 somites, RNA in situ) PMID:30532148
- kdrl (kinase insert domain receptor like): (Segmentation:14-19 somites, RNA in situ) PMID:19797767; (Segmentation:14-19 somites, RNA in situ) PMID:18326814; 1 more
- sox18 (SRY-box transcription factor 18): (Segmentation:14-19 somites, RNA in situ) PMID:21730073; (Segmentation:14-19 somites, RNA in situ) PMID:21726513
- sox7 (SRY-box transcription factor 7): (Segmentation:14-19 somites, RNA in situ) PMID:21726513; (Segmentation:14-19 somites, RNA in situ) PMID:30532148; 1 more
- twist2 (twist2): (Segmentation:14-19 somites, RNA in situ) PMID:19565261
- wnt2bb (wingless-type MMTV integration site family, member 2Bb): (Segmentation:20-25 somites, RNA in situ) PMID:16799568; (Segmentation:14-19 somites, RNA in situ) PMID:16799568

Further genes annotated to more specific terms (30):
agtr2, aplnra, aplnrb, arap3, cldn5b, dab2, etsrp, flt4, gata2b, hey2, kank4, ldb2a, lnx2b, lrrc15, mrc1a, plxnd1, sec14l8, selp, sema3e, she, snx5, stab2, tal1, tbx20, tgfb1a,
tgfb1b, tgfbr2b, tie1, tll1, yrk
